GO term: cullin-RING ubiquitin ligase complex
Species: Dictyostelium discoideum
Database: Gene Ontology annotations
Description: Any ubiquitin ligase complex in which the catalytic core consists of a member of the cullin family and a RING domain protein; the core is associated with one or more additional proteins that confer substrate specificity.
Identifier: GO:0031461
Synonyms: CRL complex; cullin complex
Parent terms: is a ubiquitin ligase complex
Child terms with annotated genes: anaphase-promoting complex (13); SCF ubiquitin ligase complex (16); Cul3-RING ubiquitin ligase complex (3); Cul4-RING E3 ubiquitin ligase complex (11)
Aspect: cellular component
Evidence codes: IBA biological aspect of ancestor; IEA electronic annotation

Genes annotated directly (4):
- culB (cullin B): part of, IEA; IBA
- culD (hypothetical protein): part of, IEA
- culC (cullin C): part of, IEA
- culA (cullin A): part of, IEA; IBA

Genes annotated directly: part of, IBA (4):
culE, DDB_G0269608, DDB_G0277075, rbx1

Further genes annotated to more specific terms (39):
DDB_G0280895, anapc6, fpaB-2, DDB_G0274961, cdc20, cdc26, DDB_G0276529, DDB_G0287407, DDB_G0285177, anapc8, DDB_G0269686, DDB_G0269022, anapc3, ercc8, cks1, nedd8, DDB_G0291902, DDB_G0286565, anapc4, cdh1, anapc1, DDB_G0292312, wdr23, DDB_G0287415, fpaA,
DDB_G0278049, anapc10, fpaB-1, anapc5, DDB_G0288597, anapc11, DDB_G0276815, DDB_G0293070, DDB_G0290985, DDB_G0268826, DDB_G0293032, DDB_G0268536, anapc2, fbxA
